# decreased error-free translesion synthesis of pyrimidine-pyrimidone 6-4 photoproducts

Organism: Schizosaccharomyces pombe
Source: PomBase single-locus phenotype annotations

A cell phenotype observed in the vegetative growth phase of the life cycle in which the repair of pyrimidine-pyrimidone 6-4 photoproducts by error-free translesion synthesis occurs to a lower extent than normal.

Genes whose perturbation gives this phenotype (8):
- rev1 (deoxycytidyl transferase Rev1): rev1delta (deletion, reporter gene assay) PMID:20453833
- mms2 (ubiquitin-conjugating enzyme Mms2): mms2delta (deletion, reporter gene assay) PMID:20453833
- pcn1 (DNA polymerase delta processivity factor): pcn1-K164R (amino_acid_mutation, Not assayed or wild type, reporter gene assay) PMID:20453833
- rad8 (ATP-dependent chromatin remodeller/ubiquitin-protein ligase E3 Rad8): rad8delta (deletion, reporter gene assay) PMID:20453833
- rhp18 (postreplication repair E3 ubiquitin-protein ligase): rhp18delta (deletion, reporter gene assay) PMID:20453833
- eso1 (mitotic cohesin N-acetyltransferase/DNA polymerase eta Eso1 fusion protein): eso1delta (deletion, reporter gene assay) PMID:20453833
- rev3 (DNA polymerase zeta catalytic subunit Rev3): rev3delta (deletion, reporter gene assay) PMID:20453833
- ubc13 (ubiquitin-conjugating enzyme Ubc13): ubc13delta (deletion, reporter gene assay) PMID:20453833

Identifier: FYPO:0005330
Synonyms: decreased error-free translesion synthesis across TT-(6-4); decreased error-free translesion synthesis of pyrimidine-pyrimidone 6-4 photoproducts during vegetative growth
Parent terms: is a abnormal error-free translesion synthesis
